# aryl-aldehyde oxidase activity

Organism: Homo sapiens
Source: Gene Ontology annotations
Aspect: molecular function
Evidence codes: IDA direct assay; IEA electronic annotation

Catalysis of the reaction: an aromatic aldehyde + O2 + H2O = an aromatic carboxylate + H2O2 + H+.

Genes annotated directly (1):
- AOX1 (aldehyde oxidase 1): enables, IDA (has input vanillin) PMID:14709625; IDA (has input benzaldehyde) PMID:22279051; IDA (has input benzaldehyde) PMID:26842593; IEA

Identifier: GO:0018488
Parent terms: is a aldehyde oxidase activity
